# response to nutrient

Organism: Dictyostelium discoideum
Source: Gene Ontology annotations
Aspect: biological process
Evidence codes: IBA biological aspect of ancestor

Any process that results in a change in state or activity of a cell or an organism (in terms of movement, secretion, enzyme production, gene expression, etc.) as a result of a nutrient stimulus.

Genes annotated directly (1):
- bkdB (3-methyl-2-oxobutanoate dehydrogenase): involved in, IBA

Further genes annotated to more specific terms (36):
- DDB_G0277237 (hypothetical protein)
- phlp1 (phosducin-like protein)
- gpaE (G-protein subunit alpha 5)
- rasC (Ras GTPase)
- grlC (G-protein-coupled receptor family 3 protein 3)
- abiA (component of SCAR regulatory complex)
- psrA (protein phosphatase 2A regulatory subunit)
- vps13F (vacuolar protein sorting-associated protein 13 family protein)
- gpaD (G-protein subunit alpha 4)
- paxB (hypothetical protein)
- gtaC (GATA zinc finger domain-containing protein 3)
- dscC-2 (discoidin I, C chain and B chain)
- gpbA (G protein b)
- eppA (Erk2-dependent phosphoprotein)
- adrm1-2 (adhesion regulating molecule family protein)
- erkB (ERK subfamily protein kinase)
- drkD (DRK subfamily protein kinase)
- ampA (adhesion modulation protein A)
- tsuA (ULK family protein kinase)
- nhe1 (Na-H exchanger)
- DDB_G0281803 (SAP DNA-binding domain-containing protein)
- gacG (RhoGAP domain-containing protein)
- grlL (G-protein-coupled receptor family 3 protein 11)
- DDB_G0272038 (vacuolar sorting protein 9 domain-containing protein)
- rac1B (Rho GTPase)
- gskA (GSK family protein kinase)
- DDB_G0282055 (C2 domain-containing protein)
- DDB_G0292036 (hypothetical protein)
- lrrA (leucine-rich repeat-containing protein)
- dscC-1 (discoidin I, C chain and B chain)
- grlM (G-protein-coupled receptor family 3 protein 12)
- adrm1-1 (adhesion regulating molecule family protein)
- DDB_G0281639 (GTP-binding protein)
- nae1 (NEDD8-activating enzyme E1 regulatory subunit)
- rasG (Ras GTPase)
- phg2 (ARK family protein kinase)

Identifier: GO:0007584
Synonyms: response to nutrients
Parent terms: is a response to nutrient levels; is a response to chemical
Child terms with annotated genes: detection of nutrient (1); cellular response to nutrient (3); response to vitamin (33)
